Organism: Homo sapiens
Source: Human Phenotype Ontology gene annotations

Genes with this phenotype in their diseases (1):
- GDF5 (growth differentiation factor 5): brachydactyly type C (OMIM:113100, very frequent)

Further genes annotated to more specific terms (4):
- ZRSR2
- COL2A1 (collagen type II alpha 1 chain)
- GNAS (GNAS complex locus)
- HOXA13 (homeobox A13)

Phenotype: Short 3rd finger
Hypoplastic/small 3rd (middle) finger.
Identifier: HP:0009461
Synonyms: Hypoplastic/small 3rd finger; Short middle finger
Parent terms: is a Aplasia/Hypoplasia of the 3rd finger; is a Short finger
Child terms with annotated genes: Short distal phalanx of the 3rd finger (3); Short middle phalanx of the 3rd finger (2)
